ARL6IP4 (Homo sapiens): relations recorded in curated interaction databases

ARL6IP4 interacts with ACO2 (BioGRID) [PMID 27684187]; ACY1 (BioGRID) [PMID 26186194, 33961781]; AFF4 (BioGRID) [PMID 35831314]; AGRN (BioGRID) [PMID 29872149]; AP1M1 (BioGRID) [PMID 32296183]; ARGLU1 (IntAct) [PMID 30698747]; ARIH2 (BioGRID) [PMID 31253590]; ARL6 (BioGRID) [PMID 10508919]; ARMC6 (IntAct/BioGRID) [PMID 26496610]; ATG16L1 (BioGRID) [PMID 30196744]; BMI1 (IntAct) [PMID 34316702]; BRD3 (BioGRID) [PMID 31753913]; BTRC (BioGRID) [PMID 36199071, 37689310]; C1orf35 (BioGRID) [PMID 32296183]; CASP6 (IntAct) [PMID 32814053]; CCDC9 (IntAct/BioGRID) [PMID 26186194, 28514442, 33961781]; CCK (IntAct) [PMID 32814053]; CCNF (BioGRID) [PMID 36114006]; CEP170 (IntAct) [PMID 35709258]; CFH (BioGRID) [PMID 34943047]; CFTR (IntAct/BioGRID) [PMID 26618866, 31324722]; CHMP4B (BioGRID) [PMID 31586073]; COP1 (BioGRID) [PMID 37689310]; CPSF6 (BioGRID) [PMID 35271311]; CSNK2A1 (IntAct/BioGRID) [PMID 22113938].
ARL6IP4 interacts with CSNK2A2 (IntAct/BioGRID) [PMID 26186194, 28514442]; DCAF12 (BioGRID) [PMID 37689310]; DCAF6 (BioGRID) [PMID 37689310]; DET1 (BioGRID) [PMID 37689310]; DIPK2A (IntAct) [PMID 29666759]; DVL2 (IntAct/BioGRID) [PMID 26496610]; ECT2 (BioGRID) [PMID 31586073]; EFTUD2 (BioGRID) [PMID 28515276]; EIF3J (IntAct/BioGRID) [PMID 26186194, 28514442, 33961781]; ERN1 (IntAct) [PMID 32814053]; ESF1 (BioGRID) [PMID 35831314]; ESR2 (BioGRID) [PMID 29509190]; ETS1 (IntAct/BioGRID) [PMID 20195357]; FGFR3 (IntAct) [PMID 32814053]; FKBP1A (IntAct) [PMID 32814053]; FOLR1 (BioGRID) [PMID 34185411]; FOS (IntAct/BioGRID) [PMID 20195357]; FOXA1 (BioGRID) [PMID 27926873]; GAB1 (IntAct/BioGRID) [PMID 31980649]; GPALPP1 (IntAct/BioGRID) [PMID 26186194, 28514442, 33961781]; GRB2 (IntAct/BioGRID) [PMID 25814554]; GRIN2C (IntAct) [PMID 32814053]; H2BC10 (IntAct/BioGRID) [PMID 25281560]; H2BC4 (IntAct/BioGRID) [PMID 25281560]; H2BC6 (IntAct/BioGRID) [PMID 25281560].
ARL6IP4 interacts with H2BC7 (IntAct/BioGRID) [PMID 25281560]; H2BC8 (IntAct/BioGRID) [PMID 25281560]; H4C1 (BioGRID) [PMID 30804502]; H4C11 (BioGRID) [PMID 30804502]; H4C12 (BioGRID) [PMID 30804502]; H4C13 (BioGRID) [PMID 30804502]; H4C14 (BioGRID) [PMID 30804502]; H4C15 (BioGRID) [PMID 30804502]; H4C16 (BioGRID) [PMID 30804502]; H4C2 (BioGRID) [PMID 30804502]; H4C3 (BioGRID) [PMID 30804502]; H4C4 (BioGRID) [PMID 30804502]; H4C5 (BioGRID) [PMID 30804502]; H4C6 (BioGRID) [PMID 30804502]; H4C8 (BioGRID) [PMID 30804502]; H4C9 (BioGRID) [PMID 30804502]; HLA-A (IntAct) [PMID 32814053]; HMOX2 (IntAct) [PMID 32814053]; HNF4A (BIND) [PMID 14988562]; HNRNPM (IntAct/BioGRID) [PMID 30021884]; HSPA2 (IntAct) [PMID 32814053]; IKBKG (IntAct/BioGRID) [PMID 20098747]; ITGB1 (BioGRID) [PMID 35831314]; JMJD6 (IntAct/BioGRID) [PMID 26186194, 28514442, 33961781]; KAT5 (IntAct) [PMID 32814053].
ARL6IP4 interacts with KIF14 (BioGRID) [PMID 31586073]; KIF20A (BioGRID) [PMID 31586073]; KIF23 (BioGRID) [PMID 31586073]; KRCC1 (BioGRID) [PMID 32296183]; KRT18 (IntAct/BioGRID) [PMID 30021884]; LAMP2 (IntAct) [PMID 32814053]; LMO3 (IntAct) [PMID 32814053]; MTHFS (HPRD) [PMID 10508919]; MYC (BioGRID) [PMID 35013218]; MYCN (BioGRID) [PMID 35013218]; NCBP3 (IntAct/BioGRID) [PMID 26186194, 28514442]; NDN (IntAct/BioGRID) [PMID 32529326]; NDUFS3 (IntAct) [PMID 32814053]; NEURL4 (IntAct) [PMID 29426014]; NINL (BioGRID) [PMID 28718761]; NKAPD1 (BioGRID) [PMID 32296183]; NKAPL (BioGRID) [PMID 32296183]; NR2C2 (BioGRID) [PMID 30463901]; NUP43 (BioGRID) [PMID 32344865, 37689310]; NUPR1 (BioGRID) [PMID 32780723]; PARP1 (BioGRID) [PMID 35013556]; PIK3CA (IntAct) [PMID 34591642]; PIK3R3 (IntAct/BioGRID) [PMID 25814554]; PIP4K2A (IntAct/BioGRID) [PMID 26186194, 28514442, 33961781]; PIP4K2B (IntAct/BioGRID) [PMID 26186194, 28514442, 33961781].
ARL6IP4 interacts with PIP4K2C (IntAct/BioGRID) [PMID 26186194, 28514442, 33961781]; POC5 (IntAct) [PMID 35709258]; PPIA (IntAct) [PMID 32814053]; PRKCA (IntAct) [PMID 32814053]; PRPF40A (IntAct) [PMID 32814053]; RAD18 (BioGRID) [PMID 31076518]; RAF1 (BioGRID) [PMID 36244648]; RAN (IntAct) [PMID 32814053]; RBM39 (IntAct/BioGRID) [PMID 25416956]; RNF113A (BioGRID) [PMID 35819319]; RNF38 (BioGRID) [PMID 35568845]; RNF41 (IntAct/BioGRID) [PMID 25416956, 27803151, 32296183]; RYBP (IntAct) [PMID 34316702]; SETDB1 (IntAct) [PMID 32814053]; SKA3 (BioGRID) [PMID 33106477]; SLC16A1 (IntAct) [PMID 32814053]; SNIP1 (BioGRID) [PMID 30404004]; SNRNP70 (BioGRID) [PMID 29802200]; SNRPA (BioGRID) [PMID 35271311]; SNRPB (BioGRID) [PMID 35271311]; SNRPC (BioGRID) [PMID 35271311]; SREK1 (BioGRID) [PMID 32296183]; SRPK1 (IntAct/BioGRID) [PMID 23602568, 26186194, 28514442, 33961781]; SRPK2 (IntAct/BioGRID) [PMID 23602568, 32707033]; SRRM4 (BioGRID) [PMID 32296183].
ARL6IP4 interacts with SRSF11 (IntAct/BioGRID) [PMID 25416956]; SSRP1 (BioGRID) [PMID 35271311]; THAP1 (IntAct/BioGRID) [PMID 25416956]; TMEM132A (IntAct/BioGRID) [PMID 26496610]; TOP1 (BioGRID) [PMID 35271311]; TP53 (BioGRID) [PMID 32807901]; TRIM55 (IntAct/BioGRID) [PMID 31391242]; TRIM63 (IntAct/BioGRID) [PMID 31391242]; TRIM67 (BioGRID) [PMID 36215168]; UBE2O (BioGRID) [PMID 36273042]; UBQLN1 (IntAct) [PMID 32814053]; USP7 (IntAct/BioGRID) [PMID 26186194, 28514442, 33961781]; WEE2-AS1 (BioGRID) [PMID 36123327]; XPO1 (BioGRID) [PMID 26673895]; YWHAG (IntAct) [PMID 32814053]; ZBTB2 (BioGRID) [PMID 33301849]; ZC3H14 (IntAct/BioGRID) [PMID 26186194, 28514442, 33961781]; ZC3H18 (BioGRID) [PMID 29298432]; ZRANB1 (BioGRID) [PMID 35944360]; ZRANB2 (IntAct/BioGRID) [PMID 26186194, 28514442].